# PMC10142227-12967 2023 4126 MOESM5 ESM.xlsx-log 2 Up-Gene Id

Organism: Homo sapiens
Source: Enrichr library Rummagene signatures
Set type: gene sets mined from supplementary tables of open-access papers
Resource: https://rummagene.com/

Labelled up (174):
HMCN2, AMOT, FAABTP, FBXW4, KBTBD3, ADAMTS8, RAC3, TFAP2A, FBXO4, USH1C, CHST13, CBS, SLC1A2, GNB1L, PDE3A, SERPINF1, TEX19, CRB1, HAGH, GIPC3, FHL1, SORCS2, NR4A3, PRG4, COL15A1,
ENTPD2, CCDC106, H1-10, MYLK3, ATOH8, EXOC3L4, COL26A1, HBA2, MAMLD1, RBM43, ALG9, PIM2, AMBP, NRTN, CCDC191, GAS1, OPLAH, TYW3, PHYHIP, SLC4A3, DBNDD1, EFNA3, SNED1, TNNT2, SH3BP1,
VIPR2, KBTBD7, CAMKK1, ASIC1, CALY, DNAJC18, ETNPPL, PRSS56, BTBD3, CES3, RPRM, PKDCC, ENO3, C4BPA, ATP6V0E2, KANK1, RNF150, ALPP, PC, NCCRP1, FGF13, MID1IP1, SIK2, LGSN, ADARB2,
SPSB4, GPR37, BCAT1, MEOX1, C5AR1, CCL2, ALPG, MYT1L, MAPT, STAC2, TNKS2, NOTUM, G6PD, LPAR1, PDE1A, CHRND, PODNL1, NR4A2, MIF4GD, COXFA4L2, DEFB1, COL1A1, MEIOC, MORF4L1, PEG10,
FGL1, CTH, ALPI, BCAS3, COL3A1, LMO1, CPS1, TLL1, STARD8, INMT, LIPE, ZNF580, DDN, CYB5D2, PYGM, LARGE2, OTUD6B, EGR1, SAMD11, MAFA, DIPK1B, VAMP2, ABCA3, TDG, GNAZ,
PITX3, ARL6IP6, CASP9, BDKRB2, PLD1, H1-0, CNTF, GPR153, B4GALNT1, OLFML1, ZG16, BMP2, SYT12, KIAA0825, RHOV, MYBPC2, SERF1B, ASS1, CDH5, CABP7, TJP3, TTC12, GSDME, MAP3K15, ADAMTS1,
GPR160, FGFR2, BRME1, ADAMTS5, RTN2, TNFRSF18, HBA1, COL9A3, WNT10B, FN3K, PSAPL1, CCL21, PLCH2, KIF3B, CITED4, CREB3L4, ZNF467, SERF1A, PEX12, CACNB2, SLC6A9, SLC22A3, SKP2, FAM110D

Study: PMC10142227
